Organism: Homo sapiens
Source: Enrichr library Rare Diseases GeneRIF Gene Lists
Set type: genes associated with a disease
Resource: https://www.ncbi.nlm.nih.gov/gene/about-generif

Genes (43):
- AMPH (amphiphysin)
- AQP4 (aquaporin 4)
- BRSK2 (BR serine/threonine kinase 2)
- CACNA1A (calcium voltage-gated channel subunit alpha1 A)
- CALB1 (calbindin 1)
- CCL17 (C-C motif chemokine ligand 17)
- CCL21 (C-C motif chemokine ligand 21)
- CCL22 (C-C motif chemokine ligand 22)
- CDR2 (cerebellar degeneration related protein 2)
- CDR2L (cerebellar degeneration related protein 2 like)
- CFAP36 (cilia and flagella associated protein 36)
- CHRNA3 (cholinergic receptor nicotinic alpha 3 subunit)
- CST3 (cystatin C)
- CTLA4 (cytotoxic T-lymphocyte associated protein 4)
- CYP2C8 (cytochrome P450 family 2 subfamily C member 8)
- DPYSL5 (dihydropyrimidinase like 5)
- E2F1 (E2F transcription factor 1)
- ELAVL4 (ELAV like RNA binding protein 4)
- ERBB2 (erb-b2 receptor tyrosine kinase 2)
- GHRH (growth hormone releasing hormone)
- GRM1 (glutamate metabotropic receptor 1)
- HLA-A (major histocompatibility complex, class I, A)
- HLA-B (major histocompatibility complex, class I, B)
- HLA-DQB1 (major histocompatibility complex, class II, DQ beta 1)
- HLA-DRB1 (major histocompatibility complex, class II, DR beta 1)
- HRH4 (histamine receptor H4)
- IL10 (interleukin 10)
- ITPR1 (inositol 1,4,5-trisphosphate receptor type 1)
- KCNA1 (potassium voltage-gated channel subfamily A member 1)
- KCNA2 (potassium voltage-gated channel subfamily A member 2)
- KCNA6 (potassium voltage-gated channel subfamily A member 6)
- KLHL7 (kelch like family member 7)
- MAZ (MYC associated zinc finger protein)
- NOVA1 (NOVA alternative splicing regulator 1)
- PECAM1 (platelet and endothelial cell adhesion molecule 1)
- PLAU (plasminogen activator, urokinase)
- PLCL1 (phospholipase C like 1 (inactive))
- POMC (proopiomelanocortin)
- SOX1 (SRY-box transcription factor 1)
- TNF (tumor necrosis factor)
- TNFSF13B (TNF superfamily member 13b)
- TPT1 (tumor protein, translationally-controlled 1)
- TRIM33 (tripartite motif containing 33)

Gene set: Paraneoplastic Neurologic Disorders
